# GO0016234 inclusion body

Organism: Mus musculus
Source: miEAA, miRWalk GO mature

microRNAs (6):
- mmu-miR-140-5p
- mmu-miR-1a-3p
- mmu-miR-758-3p
- mmu-miR-324-3p
- mmu-miR-122-5p
- mmu-miR-362-5p
